GO term: very-low-density lipoprotein particle receptor binding
Species: Homo sapiens
Database: Gene Ontology annotations
Description: Binding to a very-low-density lipoprotein receptor.
Identifier: GO:0070326
Synonyms: very-low-density lipoprotein receptor binding; VLDL receptor binding; VLDLR binding
Parent terms: is a lipoprotein particle receptor binding
Aspect: molecular function
Evidence codes: IBA biological aspect of ancestor; IDA direct assay; IEA electronic annotation; IPI physical interaction; ISS sequence or structural similarity

Genes annotated directly (4):
- APOE (apolipoprotein E): enables, IPI with LRP8 PMID:12950167; IDA PMID:1384047
- LRPAP1 (LDL receptor related protein associated protein 1): enables, IPI with VLDLR PMID:8083232; IBA
- PCSK9 (proprotein convertase subtilisin/kexin type 9): enables, IDA PMID:18039658
- RELN (reelin): enables, IEA; ISS PMID:10571240
